GO term: T cell activation via T cell receptor contact with antigen bound to MHC molecule on antigen presenting cell
Species: Homo sapiens
Database: Gene Ontology annotations
Description: The change in morphology and behavior of a mature or immature T cell resulting from exposure to an antigen for which its T cell receptor is specific bound to an MHC molecule on an antigen presenting cell, leading to the initiation or perpetuation of an immune response.
Identifier: GO:0002291
Synonyms: T lymphocyte activation via T cell receptor contact with antigen bound to MHC molecule on antigen presenting cell; T-cell activation via T cell receptor contact with antigen bound to MHC molecule on antigen presenting cell; T-lymphocyte activation via T cell receptor contact with antigen bound to MHC molecule on antigen presenting cell
Parent terms: is a T cell activation involved in immune response
Aspect: biological process
Evidence codes: IDA direct assay; IEA electronic annotation; IMP mutant phenotype; ISS sequence or structural similarity

Genes annotated directly (6):
- ICAM1 (intercellular adhesion molecule 1): involved in, IMP PMID:2477710
- TYROBP (transmembrane immune signaling adaptor TYROBP): involved in, ISS; IEA
- TREM2 (triggering receptor expressed on myeloid cells 2): involved in, IDA PMID:16715077; IEA
- PLXNA1 (plexin A1): involved in, IDA PMID:16715077; ISS; IEA
- SEMA6D (semaphorin 6D): involved in, ISS; IEA
- ITGAL (integrin subunit alpha L): involved in, IMP PMID:2477710
